Oligodendrocyte, Brain, Melanoma
Homo sapiens, CellMarker 2.0

Cell Ontology: CL:0000128
Papers: Invasive growth associated with cold-inducible RNA-binding protein expression drives recurrence of surgically resected brain metastases. Neuro-oncology 2021 (PMID 33433612)
Tissue: Brain
Condition: Melanoma

Marker genes (1):
- OLIG1 (oligodendrocyte transcription factor 1): experiment (PMID 33433612)
